microtubule plus end polymerase activity
Rattus norvegicus, Gene Ontology annotations

Catalysis of the transfer of tubulin dimers to the plus end of a microtubule. The reaction is reversible depending on the availability of dimers.

Identifier: GO:0061863
Parent terms: is a transferase activity; is a catalytic activity, acting on a protein
Aspect: molecular function
Evidence codes: IBA biological aspect of ancestor; IEA electronic annotation

Genes annotated directly (1):
- Ckap5 (cytoskeleton associated protein 5): enables, IEA; IBA
